# SUZ12 18974828 ChIP-Seq MESCs Mouse

Organism: Mus musculus
Source: Enrichr library ChEA 2022
Set type: target genes near binding peaks of a transcription factor in ChIP experiments
Resource: https://maayanlab.cloud/chea3/

Genes (1564):
Grp, Aadat, Abca5, Abcb4, Abcb9, Abcg4, Abhd6, Abtb2, Ace, Ache, Ccr10, Ccr9, Adam12, Adam33, Adamts15, Adamts17, Adamts18, Adamts19, Adamts2, Adamts20, Adamts3, Adamts1, Adamts5, Adamts7, Adamts8, Adarb1, Adarb2,
Adcy1, Adcy3, Adcy5, Adcy7, Adcy8, Adcyap1r1, Adm, Adora1, Adora2a, Adora2b, Adra1a, Adra1b, Adra1d, Adra2a, Adra2b, Adra2c, Adrb1, Aebp1, Afap1, Aff2, Aff3, Agbl2, Ak5, Alcam, Aldh1a2,
Aldh1a3, Alk, Alox12, Alox15, Alox5, Alx3, Alx4, Amfr, Amigo2, Ankra2, Ankrd44, Antxr1, Antxr2, Ap2b1, Apba2, Apbb1ip, App, Aqp5, Ar, Arg2, Arhgap19, Arhgap10, Arhgap29, Arhgap6, Arsb,
Arsi, Arsj, Dok1, Arx, Ascl1, Ascl2, Bnc1, Astn2, Atf3, Atoh1, Atoh7, Atoh8, Atp10a, Atp12a, Atp2b2, Atp2b3, Atp6v1c2, Atp7b, Atp8b1, Auts2, Avp, Avpr1a, Axin2, B2m, B3gat2,
B4galnt1, B4galnt2, Bace2, Bach2, Bahd1, Baiap2l1, Barhl2, Barx1, Barx2, Bcan, Bcl11a, Bcl11b, Bcl2, Bcl6b, Bcor, Bcorl1, Bdnf, Bhmt2, Bicc1, Bin1, Bmi1, Bmp1, Bmp2, Bmp3, Bmp4,
Bmp6, Bmp7, Bmp8b, Bmper, Boc, Bok, Boll, Brpf1, Bsx, C1ql1, C1ql2, C1ql3, C1ql4, C1qtnf4, Cables1, Cabp7, Cachd1, Cacna1d, Cacna1e, Cacna1g, Cacna1h, Cacna1i, Cacna2d1, Cacna2d2, Cacna2d3,
Cacnb2, Cacnb3, Cacnb4, Cacng2, Cacng4, Cadm2, Cadps, Cadps2, Calb1, Calca, Calcr, Caln1, Camk1d, Camk2b, Camk2d, Camk4, Camkk1, Card10, Casp7, Casr, Casz1, Cav1, Cav2, Cbln1, Cbln4,
Cbr3, Cbx4, Cbx8, Ccbe1, Ccdc85a, Cckbr, Ccnd1, Ccnd2, Cd14, Cd244a, Cd302, Cd44, Cd70, Cd83, Cdc14b, Cdc42ep1, Cdc42ep3, Cdc50b, Cdh11, Cdh13, Cdh2, Cdh20, Cdh22, Cdh3, Cdh4,
Cdh6, Cdh8, Cdk5r2, Cdkl1, Cdkn1c, Cdkn2a, Cdkn2b, Cdkn2c, Cdx2, Cdx4, Cebpa, Cebpd, Celsr2, Ch25h, Chat, Chd3, Chrd, Chrdl1, Chrdl2, Chrm3, Chrna5, Chst11, Chst2, Chst3, Chst7,
Chst8, Chsy1, Cilp2, Cited1, Clcf1, Cldn1, Cldn23, Cldn3, Cldn5, Clic6, Clstn1, Clstn2, Cngb3, Cnih3, Cnksr2, Cnnm1, Cnr1, Cntn4, Cntnap1, Cobll1, Coch, Col12a1, Col13a1, Col14a1, Col15a1,
Col19a1, Col25a1, Col27a1, Col2a1, Col4a1, Col4a2, Col4a3, Col4a4, Col5a1, Colec12, Commd3, Comp, Corin, Cox4i1, Cox8c, Cpeb1, Cpeb2, Cplx2, Cpne2, Cpne7, Cpne8, Cpxm2, Crabp1, Creb3l1, Creg2,
Crhbp, Crhr1, Crlf1, Cryba2, Crym, Csf1, Csmd1, Ctdspl, Ctnnd2, Cttnbp2, Cx3cl1, Cxcl12, Cxcl14, Cxcl16, Cxcr4, Cxxc4, Cyp1b1, Cyp24a1, Cyp26a1, Cyp27b1, Cyp2r1, Cyp4x1, Dab1, Dach1, Dbndd1,
Dbndd2, Dbx1, Ddit4l, Degs2, Dgat2, Dgki, Dhh, Dhrs3, Hrh2, Dio3, Disc1, Dkk1, Dkk2, Dlgap2, Dlk1, Dll1, Dll4, Dlx1, Dlx2, Dlx3, Dlx4, Dlx5, Dmbx1, Dmgdh, Dmrt1,
Dmrt2, Dmrt3, Dmrta1, Dmrta2, Dmtn, Dnaja4, Doc2b, Dock11, Dock3, Dock8, Dok5, Dok6, Dpf3, Dpp10, Dpp4, Dpp6, Dpysl4, Dpysl5, Drd2, Drd4, Drd5, Dscam, Dscaml1, Dtx1, Dtx4,
Duox2, Duoxa1, Duoxa2, Dusp14, Dusp2, Dusp26, Dusp4, Dysf, Dzip1l, Ebf1, Ebf2, Ebf4, Ecel1, Edaradd, Edil3, Edn1, Ednrb, Eef2k, Efhd1, Efna3, Efna5, Efnb1, Efnb2, Egflam, Egfr,
Egr1, Egr2, Egr3, Egr4, Ehd3, Eif4e3, Elovl4, Emilin2, Emilin3, Eml1, Emx1, Emx2, En1, En2, Endod1, Enpp1, Entpd2, Eomes, Epas1, Hlf, Nbl1, Epha4, Epha5, Epha6, Epha7, Ephb1,
Epor, Esr2, Esrrb, Esrrg, Esx1, Etnk2, Etv2, Evx1, Evx2, Extl1, Eya1, Eya4, Faah, Farp1, Fat4, Fbln5, Fbn1, Fbn2, Fbp1, Fbxl7, Fbxo32, Fev, Fezf2, Fgf10, Fgf12,
Fgf13, Fgf16, Fgf18, Fgf2, Fgf20, Fgf3, Fgf5, Fgf8, Fgf9, Fgfbp3, Fgfr2, Fgfr3, Fhl2, Fhod3, Fibcd1, Fjx1, Fli1, Flnc, Flrt2, Flt1, Flt3, Fndc3b, Fosl1, Fosl2, Foxa1,
Foxa2, Foxa3, Foxb1, Foxb2, Foxc1, Foxc2, Foxd1, Foxd2, Foxd3, Foxd4, Foxe1, Foxe3, Foxf2, Foxg1, Foxi2, Foxj2, Foxl1, Foxl2, Foxo6, Foxp4, Foxq1, Fras1, Frem2, Frmd3, Frmd4b,
Frzb, Fst, Fstl4, Fut4, Fzd1, Fzd10, Fzd2, Fzd4, Fzd6, Fzd8, Gab1, Gab2, Gabbr2, Gabra1, Gabra2, Gabra4, Gabra5, Gabrb1, Gad1, Gad2, Gadd45g, Galnt12, Galnt13, Galnt14, Galnt3,
Galr1, Gas1, Gas6, Gata2, Gata3, Gata4, Gata5, Gata6, Gatm, Gbx1, Gbx2, Gdf10, Gdf6, Gdf7, Gdnf, Gdpd1, Gdpd5, Gem, Gfi1, Gfra1, Gfra2, Gfra4, Ghsr, Gja3, Gjb2,
Gjc1, Gkap1, Gldn, Glis1, Glis3, Gna14, Gnai1, Gnal, Gnas, Gng4, Gp1bb, Gp5, Gpc3, Gpc5, Gpc6, Gpm6b, Gpr101, Gpr12, Gpr149, Gpr150, Gpr156, Gpr176, Gpr27, Gpr37, Gpr45,
Gpr50, Gpr6, Gpr83, Gpr88, Gprc5b, Gprin3, Gramd1b, Grb10, Grb14, Grem1, Grem2, Grhl2, Gria2, Gria3, Grid1, Grid2, Grik1, Grik2, Grik3, Grin2a, Grin2b, Grin2c, Grm3, Grm4, Grm7,
Grm8, Gsc, Ngb, Gulp1, Gusb, Hand1, Hand2, Hapln4, Has3, Hcn4, Hcrtr1, Hcrtr2, Hecw1, Hecw2, Helt, Hes2, Hes5, Hes7, Hey1, Hhat, Hic1, Hivep2, Hivep3, Hmga2, Hmgn3,
Hmx1, Hmx2, Hmx3, Homer2, Hoxa1, Hoxa10, Hoxa11, Hoxa13, Hoxa2, Hoxa3, Hoxa4, Hoxa5, Hoxa6, Hoxa7, Hoxa9, Hoxb1, Hoxb13, Hoxb2, Hoxb3, Hoxb4, Hoxb5, Hoxb6, Hoxb7, Hoxb8, Hoxb9,
Hoxc10, Hoxc11, Hoxc12, Hoxc13, Hoxc4, Hoxc5, Hoxc6, Hoxc8, Hoxc9, Hoxd1, Hoxd10, Hoxd11, Hoxd12, Hoxd13, Hoxd3, Hoxd8, Hoxd9, Hpcal4, Hpgd, Hr, Hrk, Hs3st2, Hs3st3a1, Hs3st3b1, Hs3st5,
Hs6st2, Hs6st3, Hsd17b1, Hsf4, Hspa2, Hspb2, Htr1a, Htr1b, Htr1f, Htr2c, Htr6, Htr7, Htra1, Htra4, Ica1l, Icam5, Id4, Ier5, Igf2, Igf2bp2, Igfbp3, Igfbp4, Igfbp5, Igfbp6, Igfbp7,
Igfbpl1, Ihh, Ikzf1, Ikzf3, Il10ra, Il15ra, Il1rapl2, Il1rl2, Il20ra, Ina, Inhbb, Insm1, Insm2, Irak3, Irf2, Irf4, Irf5, Irf8, Irs1, Irs4, Irx1, Irx2, Irx3, Irx4, Irx5,
Irx6, Isl1, Isl2, Islr2, Itga11, Itga4, Itga7, Itgb2, Itgb3, Itgb8, Itpka, Itpkb, Itpr2, Jam3, Jazf1, Jph1, Jph3, Jph4, Jun, Kazald1, Kcna1, Kcna2, Kcna3, Kcna4, Kcna5,
Kcna6, Kcnab3, Kcnc1, Kcnc2, Kcnc4, Kcnd2, Kcnd3, Kcne3, Kcnf1, Kcng3, Kcnh3, Kcnj3, Kcnj4, Kcnj6, Kcnj8, Kcnk12, Kcnk13, Kcnk15, Kcnk2, Kcnk4, Kcnk9, Kcnma1, Kcnmb4, Kcnq1, Kcnq2,
Kcnq3, Kcnq4, Kcnq5, Kcns3, Kcnt1, Kcnv1, Kctd1, Kctd12, Kctd8, Kdr, Khdrbs2, Kif1a, Kirrel3, Kl, Klf5, Klhl1, Klhl14, Klhl23, Klrd1, Mafa, Klrg2, Kremen2, Ky, L3mbtl3, Lad1,
Lancl3, Lats2, Lbh, Lbx1, Lbx2, Lef1, Lepr, Lfng, Lgi2, Lgr5, Lgr6, Lhfpl2, Lhfpl3, Lhx1, Lhx2, Lhx5, Lhx6, Lhx8, Lhx9, Lin7a, Lipa, Lipg, Tbx1, Lmo1, Lmo2,
Lmx1a, Lmx1b, Lonrf3, Lox, Loxl1, Lpl, Lrat, Lrfn2, Lrfn5, Lrig3, Lrp1b, Lrp2, Lrp4, Lrp8, Lrrc3b, Lrrc4, Lrrc7, Lrrc8c, Lrrk1, Lrrn1, Lrrn2, Lrrtm1, Lrrtm3, Lta, Ltbp1,
Ltbp2, Ltbr, Ltk, Luzp2, Ly6h, Lyn, Lypd1, Lysmd2, Lyzl4, Mab21l1, Mab21l2, Maf, Mafb, Mal, Mal2, Mansc1, Map3k5, Map3k8, Map4k4, Mapk11, Ebf3, Mapt, Marveld3, Matn4, Mboat1,
Mc4r, Mcl1, Mdfi, Mdga1, Me3, Megf10, Megf11, Megf9, Meis1, Meox2, Mesp1, Metrnl, Mfhas1, Mfsd1, Mical2, Mixl1, Mkx, Mllt3, Mlxipl, Mmd, Mmp15, Mmp16, Mmp17, Mmp25, Mmp28,
Mmp7, Mmp9, Mn1, Mos, Mogat1, Morc4, Moxd1, Mppe1, Mpz, Mrc2, Msc, Msx1, Msx2, Mtus1, Myb, Myh11, Myo16, Nmi, Myo5b, Myod1, Myrip, Nab1, Nags, Nat8l, Ncald,
Ncam1, Ndn, Ndrg1, Nebl, Nefl, Nefm, Negr1, Nell1, Nell2, Nes, Neto1, Neurod2, Neurog1, Neurog2, Neurog3, Nexn, Nfatc1, Nfatc2, Nfe2l3, Nfia, Nfib, Nfil3, Nfix, Nfxl1, Ngef,
Nhlh2, Nhlrc1, Nin, Nkd1, Nkd2, Nkx1-2, Nkx2-2, Nkx2-3, Nkx2-4, Nkx2-5, Nkx3-1, Nkx6-1, Nkx6-2, Nlgn1, Nlrp6, Nmnat2, Nog, Nol4, Npas1, Npas2, Npas3, Nphs2, Npnt, Nppc, Npr1,
Npr2, Npr3, Nptx1, Nptx2, Nptxr, Npy, Npy2r, Npy5r, Nr2e1, Nr2f1, Nr2f2, Nr4a2, Nr4a3, Nr5a1, Nrg3, Nrgn, Nrip3, Nrk, Nrn1, Nrp1, Nrp2, Nsg1, Nt5e, Ntf3, Ntn1,
Ntn4, Ntng1, Ntrk2, Ntrk3, Ntsr1, Ntsr2, Nxf2, Nxph1, Nxph2, Nxph4, Oaf, Ocln, Olfm2, Olig1, Olig2, Olig3, Onecut1, Onecut2, Onecut3, Opcml, Oprd1, Id3, Osbp2, Osbpl6, Osgin2,
Osmr, Osr1, Osr2, Otop1, Otp, Otx1, Otx2, Ovol1, Ovol2, Oxt, Oxtr, P2rx5, P2ry1, P2ry2, Pag1, Pappa, Paqr9, Pard3b, Parp12, Parp8, Parva, Pax1, Pax2, Pax3, Pax5, Pax6,
Pax7, Pax8, Pax9, Pbx3, Pcdh1, Pcdh10, Pcdh11x, Pcdh17, Pcdh18, Pcdh7, Pcdh8, Pcdha11, Pcdha12, Pcdhac1, Pcdhac2, Pcdhga11, Pcdhga12, Pcdhgb1, Pcdhgb5, Pcdhgb6, Pcdhgb7, Pcdhgc3, Pcdhgc4, Pcolce2, Pcsk1,
Pcsk9, Pdap1, Pde10a, Pde3a, Pde3b, Pde4dip, Pde5a, Pde8a, Pdgfb, Pdgfra, Pdx1, Pdzrn3, Pef1, Peli2, Per2, Pfdn4, Pgk1, Pgr, Phlda2, Phldb1, Phox2a, Phox2b, Pigz, Pik3ap1, Pitpnm3,
Pitx1, Pitx2, Pitx3, Pkdrej, Pkib, Pknox2, Pkp1, Plagl1, Plau, Plcb1, Plcg2, Plcl2, Pld5, Plekhg3, Plekhh2, Plekhh3, Plekho1, Pllp, Plod2, Plxdc2, Plxna4, Plxnc1, Plxnd1, Podn, Podxl,
Rbp4, Pon2, Popdc1, Popdc3, Pou3f1, Pou3f2, Pou3f3, Pou3f4, Pou4f1, Pou4f2, Pou4f3, Ppara, Ppm1e, Ppm1h, Ppm1l, Ppp1r14c, Ppp1r1b, Ppp1r3b, Ppp2r2b, Ppp2r2c, Ppp3cc, Prdm13, Prdm14, Prdm16, Prdm6,
Prdm8, Mbp, Prickle1, Prima1, Prkag2, Prkce, Prkch, Prkcq, Prkg1, Prkg2, Rax, Prlhr, Prok2, Prokr2, Prom1, Prom2, Prox1, Prr15, Prr16, Prrx1, Prrx2, Prss12, Prss23, Ptf1a, Ptger2,
Ptger3, Ptger4, Ptgis, Pthlh, Ptpn5, Ptprb, Ptpre, Ptprj, Ptprm, Ptpro, Ptprt, Ptpru, Ptx3, Pxdn, Pmp22, Rab20, Rab27b, Rab31, Rab6b, Rab8b, Rai2, Rasef, Rasgrf1, Rasgrf2, Rasgrp1,
Rasl10a, Rassf2, Rassf5, Rbm24, Rbm43, Rbm5, Rbpjl, Rcsd1, Reep1, Rel, Reln, Rem1, Rerg, Resp18, Ret, Rftn1, Rfx4, Rgl1, Rgl3, Rgma, Rgmb, Rgs10, Rgs17, Rgs2, Rgs20,
Rgs6, Rgs7bp, Rgs9bp, Rhbdl3, Rhobtb1, Cck, Ripk4, Rnf150, Rnf152, Rock2, Ror2, Rora, Rorb, Rpl22l1, Rprm, Rprml, Rrad, Rspo1, Rspo2, Rspo3, Rtn4rl1, Runx1, Rxfp3, Rxrg, Ryr2, Sall2,
Sall3, Samd14, Satb1, Satb2, Scara3, Scarf2, Scin, Scn4b, Scn5a, Sctr, Scube1, Scube2, Scube3, Sdc1, Sdk2, Sema3d, Sema3f, Sema5a, Sema5b, Sema6a, Sema6d, Serpine2, Sertad3, Sertad4, Sesn1,
Sez6, Sez6l, Sfmbt2, Sfrp2, Sfrp5, Sp5, Sgk3, Sgpp1, Sgpp2, Shc3, Shc4, She, Shh, Shox2, Shroom1, Siah2, Sidt1, Sim1, Sim2, Sirpa, Six1, Six2, Six3, Six6, Skap1,
Slc16a11, Slc16a12, Slc16a14, Slc16a2, Slc16a9, Slc18a3, Slc1a2, Slc1a6, Slc22a3, Slc22a4, Slc24a2, Slc24a4, Gda, Slc25a21, Slc25a24, Slc26a4, Slc27a2, Slc27a3, Slc2a13, Slc30a10, Slc30a2, Slc30a3, Slc32a1, Slc34a2, Slc35d3,
Slc35f1, Slc39a8, Slc41a2, Slc43a1, Slc44a5, Slc4a4, Slc5a1, Slc5a8, Slc6a11, Slc6a17, Slc6a2, Slc6a3, Slc6a4, Slc6a5, Slc7a11, Slc7a14, Slc7a2, Slc7a4, Slc7a8, Slc8a3, Slc9a2, Slc9a3, Slc9a5, Slco3a1, Slit1,
Slit2, Slit3, Slitrk3, Slitrk4, Slitrk5, Smad3, Smad6, Smad9, Smarca2, Smarcd3, Smoc2, Smo, Smpdl3a, Smyd2, Snap91, Snca, Sncaip, Sncb, Snn, Snph, Sntb1, Sntg1, Snx22, Sobp, Sorcs3,
Sort1, Sox1, Sox11, Sox17, Sox18, Sox21, Sox3, Sox30, Sox4, Sox6, Sox7, Sox9, Sp8, Sp9, Spc25, Sphk1, Spock1, Spock3, Spon1, Sprr1b, Spsb4, Srd5a2, Srms, Sstr1, Sstr4,
Sstr5, St3gal1, St3gal6, St6gal2, St6galnac5, St8sia2, St8sia3, St8sia4, St8sia5, St8sia6, Stac2, Stat1, Stc2, Stk32c, Stx3, Stxbp5, Stxbp6, Susd3, Svep1, Sycp1, Syn2, Sypl2, Syt10, Syt12, Syt16,
Syt2, Syt6, Tac1, Tacstd2, Tal1, Tbc1d1, Tbc1d4, Tbc1d9, Tbr1, Tbrg1, Tbx15, Tbx18, Tbx2, Tbx20, Tbx21, Tbx22, Tbx4, Tbx5, Tcf21, Tcf3, Tdrd1, Tdrd6, Tesc, Tex12, Tgfa,
Tgfb1, Tgfb1i1, Tgfb2, Tgfbr1, Tgfbr2, Tgfbr3, Tgif1, Thbd, Thbs1, Thpo, Thsd7b, Thy1, Thyn1, Tigd5, Timp2, Tll1, Tlx1, Tlx2, Tlx3, Tm6sf1, Tmcc3, Tmeff2, Tmem132d, Tmem132e, Tmem163,
Tmem181a, Tmem54, Tmem63a, Tmprss2, Tmtc1, Tnfaip2, Tnfaip8l3, Tnfrsf11a, Tnfrsf19, Tnfrsf1a, Tnfrsf21, Tnfrsf8, Tnfsf11, Tnfsf9, Tnr, Tnxb, Tox, Tpbg, Tpm1, Traf5, Tram2, Trhde, Trib2, Trim47, Trim7,
Trpa1, Trpc1, Trpc4, Trpc5, Trpc6, Trpm6, Trpm7, Tsc22d3, Tshz1, Tshz3, Tsnax, Tspan12, Tspan2, Tspan5, Tspan7, Tub, Tulp1, Twist1, Twist2, Ube2j1, Ube2l3, Ubtd2, Ucn, Ugt1a1, Unc5b,
Unc5c, Unc5d, Uncx, Usp25, Usp44, Ust, Utp18, Uvrag, Vash1, Vash2, Vav3, Vax1, Vax2, Vcan, Vegfc, Vgll2, Vim, Vipr1, Vldlr, Vsnl1, Vsx1, Vwa2, Vwc2, Wnk2, Wnt1,
Wnt10a, Wnt10b, Wnt11, Wnt16, Wnt2, Wnt2b, Wnt3, Wnt3a, Wnt4, Wnt5a, Wnt6, Wnt7a, Wnt7b, Wnt9b, Wt1, Xylt1, Zbtb16, Zbtb4, Zbtb7c, Zc3hav1, Zdhhc14, Zfhx4, Zfpm1, Zfpm2, Zfyve28,
Zhx1, Zhx2, Zic1, Zic2, Zic4, Zmat4, Zmiz1, Zmynd15, Znrf4

Study: PMID:18974828
